Gene set: GOBP_REGULATION_OF_T_CELL_CHEMOTAXIS
Species: Mus musculus
Database: MSigDB 2026.2.Mm, GO biological process
Description: regulation of T cell chemotaxis
Exact source: GO:0010819

Members (16):
- Adam10 (a disintegrin and metallopeptidase domain 10)
- Adam17 (a disintegrin and metallopeptidase domain 17)
- Ccl21a (C-C motif chemokine ligand 21 (serine))
- Ccl27a (C-C motif chemokine ligand 27A)
- Ccl5 (C-C motif chemokine ligand 5)
- Ccr2 (C-C motif chemokine receptor 2)
- Ccr7 (C-C motif chemokine receptor 7)
- Cxcl10 (C-X-C motif chemokine ligand 10)
- Cxcl13 (C-X-C motif chemokine ligand 13)
- Oxsr1 (oxidative-stress responsive 1)
- Stk39 (serine/threonine kinase 39)
- Tmem102 (transmembrane protein 102)
- Tnfsf14 (tumor necrosis factor (ligand) superfamily, member 14)
- Wnk1 (WNK lysine deficient protein kinase 1)
- Wnt5a (WNT family member 5A)
- Xcl1 (chemokine (C motif) ligand 1)
